# SP6 (Sp6 transcription factor)

Organism: Homo sapiens
Source: ChEA3 tissue library, lymphatic
Content: genes co-expressed with the factor in samples of this tissue

Co-expressed genes (299):
CST6, RP11-84C10.1, PTPRR, GUCA2A, GPR15LG, SLC39A2, CTC-339O9.2, RP11-601H16.1, FREM2, KRT20, FZD5, AL022344.2, CTD-2269E23.3, S100G, DHRS2, HAVCR1, CRH, CYCSP6, ACE2, FAHD2P1, PRLR, PSORS1C2, RP11-138C24.2, AP000705.6, HOXA13,
SOX14, PCDH10, AC008132.14, PLA2G2F, RP11-959I15.1, RP11-42L13.3, SCNN1G, TDRD1, CHIAP3, MAGEA5P, CYP2J2, HYAL6P, ASIC5, VSIG2, DLGAP1, ACER2, ADGRF4, AC091492.2, ZNF486, RP3-377O6.2, UPK1B, PPARG, MYCL, SACK1B, RP11-100E13.3,
MBNL3, FERMT1, RP11-643A5.1, ELF5, CYP4Z2P, ZNF619P1, TRIM33, HMGCS2, RP11-536C10.26, PSCA, TOX3, RP11-557C9.1, NIPA2P2, CHCHD3P2, ATG3P1, ANGPT4, CEACAMP5, PADI3, AMOT, NOP56P2, RPL7L1P2, RP11-30B1.1, ACOX1, RP11-143H17.1, CTC-559E9.13,
RP11-42L13.2, DENND4C, GRHL1, CTD-2299E8.1, SKP2, NEBL, GFPT1, CTD-2138O14.1, BMP3, NIPAL1, IGFBP3, C7orf33, NPPB, VGLL1, ADAM10, RP4-591B8.3, NBPF22P, RP11-184J23.2, FAM8A4P, SEPTIN8, RP11-56H7.2, PTPRM, CFAP47, UPK3A, BNIP3P24,
DPRX, NF1P11, NF1P4, TMEM229A, RP11-472F14.4, SOWAHB, IGSF3, RP11-108N13.1, PLEKHG6, MAGEA8, ISM2, PITX2, NFYAP1, SLC38A4, GRHL3, FSCB, RP11-288C17.3, NECTIN4, CTD-2542C24.14, PKHD1, RP11-98E6.1, CERS3, AC024067.1, FMO9P, TRHDE,
RP11-288C17.1, CDCA4P4, SLC7A15P, DNMT3B, NET1, FXYD3, TOMM34, RP11-1217F2.22, ZNF732, PKD1L1, RP5-862P8.2, SLC11A2, SLC30A2, RP13-157F18.2, QSER1, ATP12A, EDA2R, CCNYL2, MAN1A2, OR7E4P, KCNK5, CIMAP3, HCAR1, LRRC19, RP11-407N17.3,
MDFI, CTB-167G5.6, HSPD1P6, SPINT1, OLR1, SPAM1, PPM1H, SOWAHC, ANO6, BNIP3P16, HSD3B1, R3HDM2P1, DNAJC3, F11R, GLDC, AMMECR1LP1, TMEM45B, CDH1, PTPN21, RPL31P20, SYT16, MTND1P21, RP5-1173P7.1, CD46, RPS20P23,
CD24, SYTL5, RDX, FLRT3, LIPG, PEX13, RP11-611O2.6, MRPL57P1, MORF4L1P7, RP11-614F17.1, SLC52A3, FNDC3B, ITGB1, GABRE, RPL7P29, NHLH2, CTD-2533G20.1, SMARCA1, EVPL, LSP1P3, MED15P1, AC005229.5, GALNT1, MIA2, TASOR2,
HS3ST5, AC000041.8, UGGT2, STS, GATM, ERBB3, ITGB6, ELF3, ZNF91, HSPE1P11, GPR78, TFRC, ATP7B, C1QTNF3, MDM2, PPP1R3C, MKRN5P, NPY4R2, KRT80, AXDND1, AC009310.1, HMGB1P16, TINAGL1, PPP6R3, NHERF4,
RP11-575G13.2, NECTIN1, PTPN20CP, PGCKA1, AC104451.2, GPAM, AL135787.1, CHIA, CTD-2046J7.1, OR7E62P, GRIN2D, SUMO2P2, CGN, AP001425.14, SUSD1, RP11-777B9.5, ITGAV, TRAM1, NUDT19P5, ACSL4, TMEM97, ARF1P3, LRATD1, FAT1, RPL5P16,
SLC23A2, PM20D1, ENTPD5, RALBP1, BICDL2, ADGRA3, RP11-174N3.4, BSNDP1, SLC26A2, HAPLN1, NDUFS5P4, GAREM1, UNC13C, RP11-384L8.2, MIX23P3, BRINP2, CPAMD8, VGLL3, GUSBP12, TJP2, CSDE1, RP4-789D17.4, CLDN4, REN, MTND4P4,
FGFR3, UPK3B, PLS1, MNS1, GPLD1, SLC5A3, EPAS1, CD2AP, TUFT1, STAU1, LRP11, CDS1, THBS2, ST13P14, NDUFS5P1, AL109923.1, TBX3, DAPK1, KB-1073A2.1, FYTTD1P1, BAMBI, ARID3A, PICALM, CPD
